Gene set: negative regulation of DNA biosynthetic process
Species: Homo sapiens
Database: Harmonizome dataset GO Biological Process Annotations 2023
Description: Any process that stops, prevents or reduces the frequency, rate or extent of DNA biosynthetic process. (Gene Ontology, GO_2000279)
Link: http://amigo.geneontology.org/amigo/term/GO_2000279
Set type: biological process
Association: gene-biological process associations from curated gene annotations
Measurement: association by literature curation

Genes (32):
ACD, ACVRL1, ADIPOQ, ANKRD1, BMPR2, CDKN1A, CTC1, DACH1, DCP2, ERCC4, EXOSC10, GDF1, GDF2, GNL3L, HNRNPA1, HNRNPC, HNRNPU, MEN1, NAT10, NIBAN2, PIF1, PINX1, POT1, SRC, STON1,
TENM1, TENT4B, TERF1, TERF2, TINF2, TP53, XRN1
